Organism: Homo sapiens
Source: Enrichr library BioPlex 2017
Set type: proteins that physically interact with the named protein or belong to its complex
Resource: http://bioplex.hms.harvard.edu/

Genes (13):
GTF2E2, NAA50, CYP1A1, TRAFD1, SNRNP27, FGB, USP47, NAA10, FGF9, ARRB2, MRPS11, NAA16, HYPK

Gene set: NAA15
